Gene set: UDP-galactosyltransferase Activity (GO:0035250)
Species: Homo sapiens
Database: Enrichr library GO Molecular Function 2026
Set type: genes annotated to a Gene Ontology molecular function
Resource: http://www.geneontology.org/

Genes (20):
B4GALT6, B4GALT4, B3GALT5, A4GALT, B4GALT5, B3GALT2, B4GALT3, UGT3A2, QTGAL, B4GALT7, B3GALT6, C1GALT1C1, B4GALT1, UGT8, B3GALT4, B3GALNT1, A3GALT2, C1GALT1, B3GALT1, B4GALT2
